Organism: Homo sapiens
Source: ChEA3, GTEx co-expression library
Content: the 300 genes whose expression follows the factor's most closely across GTEx samples

Co-expressed genes (300):
BGN, IGFBP7, MFGE8, LTBP2, ANTXR1, SLC25A34-AS1, FBLIM1, FMOD, VCAN, ITGA11, FRZB, THBS2, HAUS7, ITGA10, LTBP1, MGP, FOXC2, EFEMP1, KCNK15, CPXM2, HAPLN3, NOX4, CASC18, OGN, CDH13,
TBXA2R, SUSD5, ITGB5, MYH9, ITGA8, COL21A1, MYO1D, COL8A2, MSC-AS1, PRDM6, LINC02398, FOXS1, PDGFA, COL14A1, SCARF2, ASPN, PRKG1, WWP2, FOXC1, PLS3, SULF1, TNFRSF11B, OMD, FOXL1, LINC01449,
NTF3, MRAP2, C1QTNF2, SMOC2, CRISPLD1, LINC00670, CCDC3, CMKLR1, ECM2, EXT1, PTGIS, FBLN5, PKD2, PCDHB7, CHSY3, PTGIR, CALHM5, HMCN1, ZNF385D, IGFBP2, STK38L, ADAMTS10, FAM180A, LINC02544, NXPH3,
KCNA5, CD151, LTBP3, SOD3, CA5B, MYH10, WTIP, CYTL1, SMAD7, GDF7, ERG, C1orf54, COL18A1, GLIS2, TPH1, MAN2B2, GLT8D2, LINC01615, TMEM47, PCDHB9, MEGF6, TWSG1, CAVIN3, KCNK17, PXDC1,
MFAP4, IER5L, PRRX2, PPP1R14A, FN1, CCDC102A, PLXDC2, GAS6, PCDHB6, LINC01450, LOXL1, FLNA, LOXL1-AS1, PRDM16, TAGLN, GABRR1, INHBA, CYB5R3, SOST, ADRA2C, MIR497HG, KCTD10, POGLUT3, ST6GAL2, LGR6,
TIMP2, LINC01611, C1QTNF8, PDGFC, LINC01600, THSD7B, TMEM92-AS1, PRELP, TBX18, ITGBL1, PCDHB11, LDOC1, GLIPR1, PCDHB10, VGLL4, MIR100HG, USP35, LDLRAD2, ANO1, KALRN, NPR1, PMEPA1, IZUMO1R, NTRK3, COL8A1,
NHS, TRABD2B, CPED1, ARHGEF17, CRIP1, DACT3, MARVELD1, SYDE1, EOGT, ATL3, ACTA2, IGFBPL1, NBEAL1, SUGCT, HAPLN1, CSPG4, SPRED3, GULP1, CNTN4, LDLRAD4-AS1, SH3RF3, HCCAT5, MFAP2, LINC02269, NAV2,
IRAG1, YAP1, ADAMTSL3, ACAN, C1QTNF5, PRSS23, PCDH7, TINAGL1, ITGB3, CLIC4, LINC00310, PCDHB8, MSC, PID1, RAB34, RASL12, RRAS, C12orf75, HTR1B, RSU1, ATP10A, HEYL, ELN, PCDHB12, ZNF362,
C1QTNF7, ZFHX3, STAC, GEM, GGTA1P, SMIM10, CHSY1, F2R, CRTAP, ARHGEF39, CACTIN-AS1, ESD, FGF13-AS1, C11orf96, OSR1, PCDHGA2, MMP23B, COL4A2, FILIP1L, RTL8B, LRRC17, PAWR, ADRA1B, FGF14, OLFML2B,
MCAM, FTX, CASP12, METTL24, RBMS3, ATP10D, COL4A2-AS1, CSRP2, SLC16A4, ITGA3, JAG1, RNF180, CCN3, JAK2, ESYT2, PDE5A, ACTN1, SNX9, MINDY4, CCDC107, NOTCH3, FKBP7, HRH1, FCHSD2, THUMPD2,
NAV1, ACTN4, PCSK7, TEX41, TLN1, PGF, MEDAG, LINC00222, TNFSF12, ATP8B2, LINC01592, PLSCR4, STIMATE, MTHFD1L, SELENOM, SPRY4, SNURF, EFEMP2, NGF, RHBDF1, ITGAV, PPIC, NPR2, MSRB3, PDGFD,
CFAP97, TBX2-AS1, SNX18, KIF7, ADAMTS9-AS2, HEY2, P4HA3, HECTD2, PCDHB13, SPEG, DACT1, GRK5, HDX, SNX33, CRIM1, CTPS1, C8orf34, UGGT2, TCF7L1, TGFBR1, PIGT, MBNL1, RGS5, GPC6, AEBP2

Transcription factor: AEBP1 (AE binding protein 1)
